# tRNA C5-cytosine methylation

Organism: Schizosaccharomyces pombe
Source: Gene Ontology annotations
Aspect: biological process
Evidence codes: IC inferred by curator; IMP mutant phenotype

The process whereby a cytosine in a tRNA is methylated at position 5 of the cytosine.

Genes annotated directly (2):
- pmt1 (DNA methyltransferase): involved in, IMP PMID:23074192
- trm401 (tRNA (cytosine-5-)-methyltransferase): involved in, IC

Further genes annotated to more specific terms (1):
trm402

Identifier: GO:0002946
Parent terms: is a tRNA methylation
Child terms with annotated genes: tRNA wobble base cytosine methylation (2)
